PMC10103678-11427 2023 2316 MOESM4 ESM.xls-THP1 mRNA Binding Protein PMA-Unnamed 3 GLI2
Homo sapiens, Enrichr library Rummagene transcription factors

Study: PMC10103678
Set type: gene sets mined from supplementary tables of open-access papers
Resource: https://rummagene.com/

Genes (223):
AAK1, ABCF1, ABHD16A, ABT1, ACLY, ALYREF, API5, APOBEC3B, APOBEC3D, APOBEC3F, APOBEC3G, APOBEC3H, AQR, ARHGEF1, ATE1, ATP6V1D, BYSL, CCT5, CDC16, CDKN2AIP, CELF1, CELF2, CHERP, CIRBP, CKAP4,
CPEB2, CPEB4, CPSF4, CSDE1, CSTF2, CSTF2T, CSTF3, CTNND1, CTPS2, CTSL, CTSV, DAZAP1, DCAF7, DDX10, DDX17, DGKA, DHX40, DHX8, DHX9, DMXL1, DNAJB6, DYNC1LI2, EIF5, ELAVL1, ELP2,
ELP4, ENC1, EPB41L1, EXOC2, FCHSD2, FIP1L1, FMR1, FUBP1, FUBP3, FUS, GEMIN5, GNPDA1, GPAA1, GSDMD, GTF2B, GTF3C1, HMCES, HNRNPA0, HNRNPA1, HNRNPA1L2, HNRNPA1L3, HNRNPA2B1, HNRNPA3, HNRNPAB, HNRNPC,
HNRNPCL1, HNRNPCL2, HNRNPCL4, HNRNPD, HNRNPDL, HNRNPL, HNRNPLL, HNRNPM, HNRNPR, HNRNPU, HNRNPUL1, HNRNPUL2, IFI35, IFIT2, IGF2BP2, ILF2, ILF3, IPO9, ITSN2, IWS1, KCNAB2, KHSRP, KIF5B, KLC2, KTN1,
LSM2, LSM4, LSM6, LSM7, LSS, MARK2, MCMBP, MEPCE, METTL16, MNDA, MOV10, MPG, MRPL47, MRPS7, MSI2, MTHFD1L, NIFK, NONO, NRP1, NUCLEOLIN, NXF1, OXNAD1, PABPC1, PABPC3, PABPC4,
PABPN1, PAIP1, PARP1, PATL1, PDCD11, PDP1, PEBP1, PI4K2A, POLR3A, PPIE, PPP1R7, PRPF39, PRPF6, PSMD13, PTBP1, PTBP3, PTCD3, PTGES2, PUF60, PURB, PYHIN1, RAB10, RAD50, RALY, RANBP6,
RBM12, RBM15, RBM19, RBM22, RBM28, RBM3, RBM34, RBM39, RBM42, RBM47, RBMS1, RBMX, RCC1L, RECQL, RLF, RNASEH1, RNF20, RNMT, RPA1, RPA2, RPL30, RPL35A, RPS19, RRP9, RRS1,
SF3B1, SF3B2, SF3B4, SF3B6, SFPQ, SLC25A5, SMCR8, SNAPIN, SNRNP200, SRSF2, SRSF3, SSB, SSBP1, SUB1, SYNCRIP, SYNJ2, TARDBP, TFIP11, TFPI2, TIA1, TIAL1, TIMP3, TPR, TRIP13, TRMT5,
TRNAU1AP, U2AF2, UBE2O, UBR2, UBTF, UBXN6, UPF3B, USP39, VPS26B, WDR33, XAB2, XPOT, XRN1, XRN2, YBX1, YBX3, YTHDF2, ZC3H7A, ZC3HAV1, ZCCHC3, ZCCHC8, ZFR, ZNFX1
